GO term: UDP-xylosyltransferase activity
Species: Drosophila melanogaster
Database: Gene Ontology annotations
Description: Catalysis of the transfer of a xylosyl group from UDP-xylose to an acceptor molecule.
Identifier: GO:0035252
Parent terms: is a UDP-glycosyltransferase activity; is a xylosyltransferase activity
Child terms with annotated genes: protein xylosyltransferase activity (1); xylosyl alpha-1,3-xylosyltransferase activity (1); EGF-domain serine xylosyltransferase activity (2); UDP-D-xylose:beta-D-glucoside alpha-1,3-D-xylosyltransferase activity (1)
Aspect: molecular function
Evidence codes: IBA biological aspect of ancestor; IEA electronic annotation

Genes annotated directly (4):
- CG31139 (uncharacterized protein): enables, IBA
- rumi (rumi): enables, IBA
- shams (shams): enables, IBA; IEA
- Xxylt (Xyloside xylosyltransferase): enables, IEA

Further genes annotated to more specific terms (1):
oxt
